# dolichyl monophosphate biosynthetic process

Organism: Aspergillus nidulans FGSC A4
Source: Gene Ontology annotations
Aspect: biological process
Evidence codes: IBA biological aspect of ancestor; IEA electronic annotation

The chemical reactions and pathways resulting in the formation of dolichyl monophosphate, a phosphorylated dolichol derivative.

Genes annotated directly (5):
- ANIA_01653 (uncharacterized protein): involved in, IBA
- ANIA_04071 (putative 3-oxo-5-alpha-steroid 4-dehydrogenase): involved in, IBA; IEA
- ANIA_05600 (undecaprenyl diphosphate synthase family protein): involved in, IBA; IEA
- ANIA_08878 (ditrans,polycis-polyprenyl diphosphate synthase): involved in, IBA; IEA
- ANIA_11234 (dolichol phosphate-mannose biosynthesis regulatory protein): involved in, IEA

Identifier: GO:0043048
Synonyms: dolichyl monophosphate anabolism; dolichyl monophosphate biosynthesis; dolichyl monophosphate formation; dolichyl monophosphate synthesis
Parent terms: is a phospholipid biosynthetic process
